guanine catabolic process
Pseudomonas aeruginosa PAO1, Gene Ontology annotations

The chemical reactions and pathways resulting in the breakdown of guanine, 2-amino-6-hydroxypurine, a purine that is one of the five main bases found in nucleic acids and a component of a number of phosphorylated guanosine derivatives whose metabolic or regulatory functions are important.

Identifier: GO:0006147
Synonyms: guanine breakdown; guanine catabolism; guanine degradation
Parent terms: is a purine nucleobase catabolic process; is a guanine metabolic process
Aspect: biological process
Evidence codes: IBA biological aspect of ancestor; IEA electronic annotation

Genes annotated directly (2):
- PA1521 (guanine deaminase): involved in, IEA; IBA
- PA0134 (guanine deaminase): involved in, IEA; IBA
